Kinase: CDK11A (cyclin dependent kinase 11A)
Species: Homo sapiens
Database: KEA3, STRING library
Content: functional partners from STRING

Associated proteins (634):
ESRRA, CEP290, ELOA, GAPDH, BBS10, CEP135, GSTM4, SHMT1, USP15, CNPPD1, HNRNPUL1, CCT2, CCNYL1, CATIP, SNCA, GNA12, REEP4, CDKN2AIP, MRFAP1, PSMC5, PSMA8, GBE1, GINS4, CNOT3, CDK3,
POLR1A, DRC10, KAT7, HSPA13, RAD54B, HAUS7, CYCS, RRAGB, ALYREF, ATP5IF1, REV1, NOP58, GAK, AS3MT, RBM8A, TCF7L1, PHB1, HPGDS, WRAP73, DDX17, NECAP2, SUPT16H, PTTG2, SKIC2, CDC7,
PPTC7, SRSF9, TGM2, PSMD7, DCHS2, CSNK2A2, SRPK2, MED27, TUBGCP6, AATF, CEP76, CEP85, RPTOR, BIRC7, RIOK1, PRKRA, TMEM143, ZNF875, ZNF33A, POMC, ALMS1, UGT2B28, KCNH8, ABHD10, CCT6A,
IFNG, CHEK2, SSNA1, CSNK2B, PLK1, DYNLL1, LIG1, CCND3, SNW1, TMF1, STAT4, CYB561D1, TM4SF1, PXN, LRMDA, PCBP1, HEXIM1, PAK1IP1, TARBP2, CDK12, HAUS1, MLST8, NBPF12, FGF19, CIT,
B4GALT2, EIPR1, HNRNPDL, WDR47, TRA2B, HIF1A, STEAP3, MCM7, CEP72, TSC1, SLC1A7, POLR2I, JRKL, CCT6B, MYO10, DDX3X, RHEB, CCNY, CCNK, CCNA1, CDKN1A, YY1, DDIT4, SRSF3, PPM1E,
LMO2, DDX5, TUBB, UHRF2, ACTR1A, CREB1, RRM2, KIF1B, CNTRL, PTBP1, MAP3K11, RRAGC, HAUS3, IL17A, CABP1, CASP8, SCMH1, CKS2, CDK1, STK24, RBM15B, SRSF6, CCNB2, RAVER1, CASP3,
CAPZB, YWHAZ, JUN, NME1, ZNF460, TUBA4A, GNA13, COL24A1, CDK13, CARHSP1, PNN, IL2, LIMA1, CDC14A, TNFRSF8, PANK2, EIF4B, CDK14, CUL2, RRM1, SFN, AP3B1, EIF3F, STARD7, SRRM1,
ATP2A3, IL4, TUBG1, PSMD1, CSDE1, MED10, CCND1, CDK4, HNRNPD, CCNT1, CRNN, TRRAP, COL27A1, HEXIM2, TCEA1, A1BG-AS1, C21orf91, SRRM2, B4GALT3, SDHB, LGALS1, SHF, MKKS, NPY, PRSS33,
H1-0, MEX3B, SRSF4, KRTAP1-5, PAFAH1B1, SPDEF, MNAT1, ATP2A2, FNDC3A, SRSF5, EIF4EBP1, HASPIN, ERCC3, CEP152, INCENP, G3BP2, DDX4, CDK2, MEX3D, RBSN, HAUS5, LMO1, EIF2B5, RIOK2, DEK,
CCP110, PIN1, CDKN2C, CCNQ, JRK, SAP30BP, HTT, NOC2L, IDH3G, CEP192, GNB1, SDCCAG8, TASL, HSPA9, PABPC1, CDK11B, BDNF, KPNA2, ZNF510, ATP2A1, CTR9, GNL1, TCEA2, CCNL1, SUPT5H,
GRIN2B, HINFP, OR5M3, CENPE, DPEP1, NSF, IL1R1, DNAH2, SRSF1, MRPS18A, RAG2, ZNF267, DET1, PCNA, PTPRZ1, MED4, TCP1, PDPR, CCDC77, SNRPF, STAG3, TRIM25, AVPI1, DYNC1I2, SMG1,
PACSIN3, CEP131, APAF1, NCAPH, CCNH, HNRNPK, DDX6, ELL2, EOMES, TNS4, DDX55, CDK5RAP2, NWD1, LYPLA2, CEP41, TSC2, SNRPD2, RCAN3, CEP43, CDK16, PELP1, CD80, TIGD2, PRKACA, CCND2,
EIF3E, PTBP2, AIFM1, ITGAE, SART1, SMAD3, SMC4, DDX27, NDUFAF4, NFE2L1, EIF1, QTRT1, MAPK4, KPNB1, GOLPH3, CHODL, GABRD, METAP2, MCM6, RAD23A, FLNA, CCNA2, DAZAP1, CABLES1, SIAH2,
TMEM160, CDK5R2, KIF7, MEX3C, PPARGC1A, PPP2R1A, LONP2, NEK2, KPNA3, TUBB4A, TNFRSF1B, SERTAD3, INO80D, HNRNPC, KIFC1, UPF3A, DNMT3A, IRF2BP2, DYRK2, SPRR3, PHF3, CHEK1, MKRN1, YWHAE, DNAJC16,
TULP3, CDK18, PSMB6, PSMA3, PTTG1, ZNF33B, FBXW7, SPC25, SLC36A1, PRPF40A, ABCA6, CNOT2, CEP250, MYCN, DCTN2, PLK4, ODF2, PHOX2B, ARK2N, CEP57, TRIM14, HAUS6, E2F2, MYCL, NINL,
TUBGCP2, CEP70, RRAGD, KCNH3, EIF3B, ARMCX6, TUBA1A, SNRPE, CCNB1, NXF1, LGALS3, SUGT1, HNRNPA1, FKBP5, FBXL2, DYRK1A, CENPS, ERVW-1, OFD1, PRPF38B, UPF3B, TMEM88, HMGCL, UPF2, LONRF2,
CLASP1, MCL1, CCNC, RRAGA, BCL2L1, MMP21, CCNL2, EMC1, TUBB4B, FBXO4, VRK1, MMP23B, SNRPA1, CCNB3, CCNG2, MXRA5, PSG2, NUP98, LRRC47, PCNT, MYO15A, MCM5, HRAS, SLC25A11, RAD17,
LUZP1, CEP164, CD8A, NRBP1, CCT3, ATM, E2F6, TBC1D1, CCNT2, HSPA8, G3BP1, MAPRE1, NEDD1, EIF4A1, MYC, CDK8, PTEN, CEND1, IVNS1ABP, NDUFA8, GABRR3, B4GALT1, GSTP1, HAUS2, PLOD1,
RBBP6, C6orf58, RANBP9, NBPF1, SLC25A33, ZC3H8, SGO1, TBX21, EIF2S3, CCT4, PKN2, SFI1, HERC5, EIF2AK4, CETN2, RMND1, NOL12, SLC36A4, TEN1-CDK3, ANKLE2, PRKAR2B, SRSF11, HAUS4, A2M, HIVEP1,
DNAJC11, TCEA3, SLC4A1AP, HSP90AA1, COPS5, DPF2, SNRNP40, SULT1E1, KIF27, AURKAIP1, SUV39H1, MSH4, KCNH1, CSNK2A1, URGCP, LMO3, CPAP, EIF4EBP2, TP73, TRIP13, CDK15, FBXW8, GGA2, CDK6, SNRNP70,
CDK2AP2, EIF4EBP3, CKS1B, FOXP3, DRD1, DFFB, FLT3LG, LMTK3, ID3, KCNA1, JTB, AKAP9, COQ6, CABYR, BAG3, TP53, SRSF2, NIPSNAP2, UBE2J2, TENT4A, MNT, MICAL2, AFP, ATP1A4, DVL1,
RNPS1, TP53RK, RICTOR, SNRNP35, FKBP1A, GGA1, SERTAD2, SAP18, MAP3K10, NMRK2, KIF11, RPS6, C1QBP, STT3A, KCNH4, CCDC124, PAK1, SMC2, POLR2A, UPF1, MCM2, COQ5, GLI1, OGFR, MCM4,
KCNH5, CTNNBIP1, EIF4E3, KLK8, WDFY3, CDK19, INS, EVI5, USB1, LGALS4, ATP2C2, DLGAP5, MRPL47, SHISA2, HSPA1A, C12orf43, EIF4G1, EIF3C, PITHD1, TPD52, RBM25, H3-7, CSNK2A3, DDX49, CYB5B,
BGLAP, DDX46, SUFU, SRSF7, HSP90AB1, RALY, KIF23, NF1, LEO1, NOLC1, NDE1, UQCC1, PTCRA, ZBTB48, YWHAG, CDKN2A, CFH, TENT4B, ZNF385D, SUPT4H1, EIF4A2, SPACA7, CEP63, DYNC1H1, LEP,
CDC37, U2AF2, TMEM65, CSNK1D, CEP78, EIF4E, CDK17, PCM1, RAD23B, HAUS8, TMPRSS11E, DCTN3, UBE2C, TMEM115, AR, SHMT2, FKBP8, RABIF, DFFA, CKAP5, RNF114, TNK1, MED12, SIAH1, TNK2,
CSNK1E, PRPF19, ENO1, TSR1, PPM1D, ZFP14, ULK3, RAD54L, MTOR
